Organism: Rattus norvegicus
Source: Gene Ontology annotations
Aspect: molecular function
Evidence codes: IBA biological aspect of ancestor

Genes annotated directly (1):
- Nat10 (N-acetyltransferase 10): enables, IBA

GO term: tRNA cytidine N4-acetyltransferase activity
Catalysis of the reaction: a cytidine in tRNA + acetyl-CoA + ATP + H2O = ADP + an N4-acetylcytidine in tRNA + CoA + H+ + phosphate.
Identifier: GO:0051392
Synonyms: tRNA N4-acetyltransferase activity
Parent terms: is a N-acetyltransferase activity; is a catalytic activity, acting on a tRNA
